GO term: electron-transferring-flavoprotein dehydrogenase activity
Species: Saccharomyces cerevisiae S288C
Database: Gene Ontology annotations
Description: Catalysis of the reaction: a ubiquinone + reduced [electron-transfer flavoprotein] = a ubiquinol + H+ + oxidized [electron-transfer flavoprotein].
Identifier: GO:0004174
Parent terms: is a electron transfer activity; is a oxidoreductase activity, acting on the CH-NH group of donors, quinone or similar compound as acceptor
Aspect: molecular function
Evidence codes: IBA biological aspect of ancestor; IEA electronic annotation

Genes annotated directly (2):
- AIF1 (Aif1p): enables, IBA
- CIR2 (electron-transferring-flavoprotein dehydrogenase): enables, IEA; IBA
